# Adenocarcinoma, intestinal type

Organism: Homo sapiens
Source: Enrichr library DisGeNET
Set type: genes associated with a disease
Resource: https://www.disgenet.org

Genes (12):
- BECN1 (beclin 1)
- BRAF (B-Raf proto-oncogene, serine/threonine kinase)
- CDKN2A (cyclin dependent kinase inhibitor 2A)
- CDX2 (caudal type homeobox 2)
- EGFR (epidermal growth factor receptor)
- KRAS (KRas proto-oncogene, GTPase)
- MDM2 (MDM2 proto-oncogene)
- OLFM4 (olfactomedin 4)
- PDGFRB (platelet derived growth factor receptor beta)
- POU2F1 (POU class 2 homeobox 1)
- SLC22A1 (solute carrier family 22 member 1)
- TP53 (tumor protein p53)
